# pyruvate transmembrane transporter activity

Organism: Arabidopsis thaliana
Source: Gene Ontology annotations
Aspect: molecular function
Evidence codes: IBA biological aspect of ancestor; IDA direct assay; IMP mutant phenotype

Enables the transfer of pyruvate, 2-oxopropanoate, from one side of a membrane to the other.

Genes annotated directly (3):
- BASS2 (Sodium Bile acid symporter family): enables, IDA PMID:21866161; IBA
- AT5G20090 (Uncharacterized protein family (UPF0041)): enables, IBA
- NHD1 (sodium:hydrogen antiporter 1): enables, IMP PMID:21866161

Identifier: GO:0050833
Parent terms: is a monocarboxylic acid transmembrane transporter activity
